Gene list: mir224
Organism: Homo sapiens
Source: Harmonizome dataset GeneRIF Biological Term Annotations
Set type: biological term
Association: gene-biological term associations from literature-supported statements describing functions of genes
Measurement: association by literature curation

Genes (15):
API5 MIR145 PEBP1 CDKN1A MIR224 MIR122 TPD52 APLN CDC42 SMAD4 MBD2 TCF21 MIR452 MIR221 GABRE
